Phenotype: hyperactivity (part 2 of 2)
Species: Mus musculus
Database: Mouse Genome Informatics, Mammalian Phenotype annotations of single-gene genotypes
Description: general restlessness or excessive movement; more frequent movement from one place to another or having an increased state of activity
Identifier: MP:0001399
Synonyms: hyperactive; increased physical activity
Parent terms: is a abnormal voluntary movement
Child terms with annotated genes: increased vertical activity (255); induced hyperactivity (48); increased locomotor activity (183)

Genes whose perturbation gives this phenotype, continued:
- Meis1: Meis1<tm1b(EUCOMM)Hmgu>/Meis1<+>
- Meis3: Meis3<tm1b(EUCOMM)Hmgu>/Meis3<tm1b(EUCOMM)Hmgu>
- Mep1b: Mep1b<em1(IMPC)J>/Mep1b<em1(IMPC)J>
- Mettl5: Mettl5<em1(IMPC)Hmgu>/Mettl5<em1(IMPC)Hmgu>
- Mex3b: Mex3b<tm1b(KOMP)Wtsi>/Mex3b<tm1b(KOMP)Wtsi>
- Mfsd2a: Mfsd2a<tm1Dls>/Mfsd2a<tm1Dls> PMID:23209793
- Mgll: Mgll<tm1.1Rzim>/Mgll<tm1.1Rzim> PMID:21454566
- Miat: Miat<tm1Shna>/Miat<tm1Shna> PMID:27251103
- Mical3: Mical3<em1(IMPC)J>/Mical3<em1(IMPC)J>
- Mid1: Mid1<tm1Mero>/Y PMID:20181585
- Miga1: Miga1<tm1b(EUCOMM)Wtsi>/Miga1<tm1b(EUCOMM)Wtsi>
- Miga2: Miga2<tm1a(KOMP)Wtsi>/Miga2<tm1a(KOMP)Wtsi>
- Milr1: Milr1<tm1b(EUCOMM)Hmgu>/Milr1<tm1b(EUCOMM)Hmgu>
- Mir128-2: Mir128-2<tm1.2Ans>/Mir128-2<tm1.2Ans> PMID:24311694
- Miso1: E130311K13Rik<em1(IMPC)J>/E130311K13Rik<em1(IMPC)J>
- Mllt3: Mllt3<tm1b(EUCOMM)Hmgu>/Mllt3<+>
- Mmp16: Mmp16<tm1b(EUCOMM)Wtsi>/Mmp16<tm1b(EUCOMM)Wtsi>
- Mon1a: Mon1a<em1(IMPC)J>/Mon1a<em1(IMPC)J>
- mpc233H: mpc233H/mpc233H PMID:27534441
- Mrnip: Mrnip<tm1a(EUCOMM)Wtsi>/Mrnip<tm1a(EUCOMM)Wtsi>
- Mrps22: Mrps22<tm1.1(KOMP)Vlcg>/Mrps22<+>
- Msl3: Msl3<em1(IMPC)J>/Y
- Mtpap (mitochondrial poly(A) polymerase): Mtpap<tm1.1(KOMP)Vlcg>/Mtpap<+>
- Mxra8: Mxra8<em1(IMPC)J>/Mxra8<em1(IMPC)J>
- Myct1 (myc target 1): Myct1<em1(IMPC)Mbp>/Myct1<em1(IMPC)Mbp>
- Myl4 (myosin, light polypeptide 4): Myl4<tm1a(EUCOMM)Wtsi>/Myl4<tm1a(EUCOMM)Wtsi>
- Mylip (myosin regulatory light chain interacting protein): Mylip<tm1.1(KOMP)Vlcg>/Mylip<tm1.1(KOMP)Vlcg>
- Mynn: Mynn<em1(IMPC)J>/Mynn<em1(IMPC)J>
- Myo3a: Myo3a<tm1b(KOMP)Wtsi>/Myo3a<tm1b(KOMP)Wtsi>
- Myo5a: Myo5a<tm1a(KOMP)Wtsi>/Myo5a<tm1a(KOMP)Wtsi>
- Myo6: Myo6<sv>/Myo6<sv> PMID:7493015; Myo6<twt>/Myo6<twt> PMID:17329413; Myo6<sv>/Myo6<sv> PMID:5980120; 4 more
- Myo7a: Myo7a<sh1>/Myo7a<sh1> PMID:15389316; Myo7a<Hdb>/Myo7a<Hdb> PMID:15389316; Myo7a<Hdb>/Myo7a<+> PMID:15389316; 2 more
- Mysm1: Mysm1<tm1a(KOMP)Wtsi>/Mysm1<tm1a(KOMP)Wtsi>
- Myt1l (myelin transcription factor 1-like): Myt1l<em1Jdd>/Myt1l<+> PMID:34614421
- Naa16: Naa16<em1(IMPC)J>/Naa16<em1(IMPC)J>
- Naa25: Naa25<em1(IMPC)Tcp>/Naa25<+>
- Nab2 (Ngfi-A binding protein 2): Nab2<tm1b(EUCOMM)Hmgu>/Nab2<tm1b(EUCOMM)Hmgu>
- Napb: Napb<tm1b(EUCOMM)Hmgu>/Napb<+>
- Nav1: Nav1<em1(IMPC)Mbp>/Nav1<em1(IMPC)Mbp>
- Nav2: Nav2<em1(IMPC)Tcp>/Nav2<em1(IMPC)Tcp>
- Ncald: Ncald<tm1.1(KOMP)Vlcg>/Ncald<tm1.1(KOMP)Vlcg>
- Ncoa1: Ncoa1<tm1.1(KOMP)Vlcg>/Ncoa1<tm1.1(KOMP)Vlcg>
- Ncoa2: Ncoa2<em1(IMPC)Mbp>/Ncoa2<+>
- Ndrg4: Ndrg4<tm1b(KOMP)Wtsi>/Ndrg4<tm1b(KOMP)Wtsi>
- Ndufv1: Ndufv1<tm1.1(KOMP)Vlcg>/Ndufv1<+>
- Negr1 (neuronal growth regulator 1): Negr1<tm1b(KOMP)Wtsi>/Negr1<tm1b(KOMP)Wtsi>
- Neil2 (nei like 2 (E. coli)): Neil2<em1(IMPC)J>/Neil2<em1(IMPC)J>
- nerv: nerv/nerv PMID:16972005
- Neurod1: Neurod1<tm1Mjts>/Neurod1<tm1Mjts> PMID:10639171; Neurod1<m1Btlr>/Neurod1<m1Btlr>
- Neurod2: Neurod2<em1(IMPC)Hmgu>/Neurod2<em1(IMPC)Hmgu>
- Nexmif: Nexmif<em1(IMPC)Tcp>/Y; Nexmif<em1(IMPC)Tcp>/Nexmif<+>
- Nhlrc1 (NHL repeat containing 1): Nhlrc1<tm1(KOMP)Vlcg>/Nhlrc1<tm1(KOMP)Vlcg> PMID:21882344
- Nin: Nin<tm1b(EUCOMM)Hmgu>/Nin<tm1b(EUCOMM)Hmgu>
- Nlgn3: Nlgn3<em1(IMPC)Rbrc>/Y; Nlgn3<em1(IMPC)Rbrc>/Nlgn3<em1(IMPC)Rbrc>
- Nmral1: Nmral1<tm1.1(KOMP)Vlcg>/Nmral1<tm1.1(KOMP)Vlcg>
- Nobox: Nobox<tm1.1(KOMP)Vlcg>/Nobox<+>
- Nol4 (nucleolar protein 4): Nol4<em1(IMPC)J>/Nol4<em1(IMPC)J>
- Nos1ap: Nos1ap<tm1b(KOMP)Wtsi>/Nos1ap<tm1b(KOMP)Wtsi>
- Nos2: Nos2<em1(IMPC)Bay>/Nos2<em1(IMPC)Bay>
- Nox3 (NADPH oxidase 3): Nox3<het>/Nox3<het>
- Npas3: Npas3<tm1Slm>/Npas3<tm1Slm> PMID:15347806
- Npas4: Npas4<tm1Meg>/Npas4<tm1Meg> PMID:18815592
- Npcd: Npcd<em1(IMPC)J>/Npcd<em1(IMPC)J>
- Npff (neuropeptide FF-amide peptide precursor): Npff<tm1.1(KOMP)Vlcg>/Npff<tm1.1(KOMP)Vlcg>
- Npffr2: Npffr2<tm1.1Hhzg>/Npffr2<tm1.1Hhzg> PMID:30413707
- Nptn: Nptn<tm1b(EUCOMM)Hmgu>/Nptn<tm1b(EUCOMM)Hmgu>
- Npy1r: Npy1r<tm1.1Wpg>/Npy1r<tm1.1Wpg> PMID:15314215
- Npy6r (neuropeptide Y receptor Y6): Npy6r<tm1Hhzg>/Npy6r<tm1Hhzg> PMID:24411939
- nr: nr/nr
- Nr1d1: Nr1d1<tm1(KOMP)Vlcg>/Nr1d1<tm1(KOMP)Vlcg>
- Nr4a2: Nr4a2<tm1Tpe>/Nr4a2<+> PMID:17457314
- Nr4a3: Nr4a3<tm1Omc>/Nr4a3<tm1Omc> PMID:11784868
- Nrg1: Nrg1<tm2Zhou>/Nrg1<+> PMID:12145742; Nrg1<tm1Gne>/Nrg1<tm1Gne> PMID:10762692
- Nrros: Nrros<em1(IMPC)H>/Nrros<em1(IMPC)H>
- Nrsn1: Nrsn1<tm1.1(KOMP)Vlcg>/Nrsn1<tm1.1(KOMP)Vlcg>
- Nrxn2: Nrxn2<em1(IMPC)H>/Nrxn2<em1(IMPC)H>
- Nsg2: Nsg2<em1(IMPC)Kmpc>/Nsg2<em1(IMPC)Kmpc>
- Nsun2 (NOL1/NOP2/Sun domain family member 2): Nsun2<tm1a(EUCOMM)Wtsi>/Nsun2<tm1a(EUCOMM)Wtsi> PMID:24652767
- Ntrk2: Ntrk2<tm1Kln>/Ntrk2<tm1Kln> PMID:9728915
- Nup153: Nup153<em1(IMPC)J>/Nup153<+>
- nur1: nur1/nur1 PMID:12955145
- nur10: nur10/nur10 PMID:12955145
- nur2: nur2/nur2 PMID:12955145
- nur3: nur3/nur3 PMID:12955145
- nur6: nur6/nur6 PMID:12955145
- nur8: nur8/nur8 PMID:12955145
- nur9: nur9/nur9 PMID:12955145
- nv: nv/nv PMID:5509942
- Nwd2: Nwd2<em1(IMPC)Ccpcz>/Nwd2<em1(IMPC)Ccpcz>
- Nyap1: Nyap1<em1(IMPC)Bay>/Nyap1<em1(IMPC)Bay>
- Ogfod3 (2-oxoglutarate and iron-dependent oxygenase domain containing 3): Ogfod3<tm1b(KOMP)Wtsi>/Ogfod3<tm1b(KOMP)Wtsi>
- Ogn: Ogn<tm1b(KOMP)Wtsi>/Ogn<tm1b(KOMP)Wtsi>
- Olig1 (oligodendrocyte transcription factor 1): Olig1<em2(IMPC)Ics>/Olig1<em2(IMPC)Ics>
- Ophn1 (oligophrenin 1): Ophn1<tm1Bill>/Y PMID:17728457
- Oprd1: Oprd1<tm1Kff>/Oprd1<tm1Kff> PMID:10835636
- Orc6: Orc6<em1(IMPC)J>/Orc6<+>
- Otc: Otc<spf>/Y PMID:7707692
- Otog: Otog<twt>/Otog<twt> PMID:11178734
- Otogl: Otogl<em1(IMPC)J>/Otogl<em1(IMPC)J>
- Otud6a: Otud6a<tm1(KOMP)Vlcg>/Otud6a<tm1(KOMP)Vlcg>
- Pabir2: Pabir2<em1(IMPC)Ccpcz>/Pabir2<em1(IMPC)Ccpcz>
- Pank4 (pantothenate kinase 4): Pank4<em1(IMPC)Kmpc>/Pank4<em1(IMPC)Kmpc>
- Paox: Paox<tm1.1(KOMP)Wtsi>/Paox<tm1.1(KOMP)Wtsi>
- Pard3b: Pard3b<tm1b(EUCOMM)Wtsi>/Pard3b<tm1b(EUCOMM)Wtsi>
- Pate4: Pate4<tm1.1(KOMP)Mbp>/Pate4<tm1.1(KOMP)Mbp>
- Pax5: Pax5<tm1b(EUCOMM)Wtsi>/Pax5<+>
- Pax6: Pax6<em1(IMPC)Mbp>/Pax6<+>
- Pcdh10 (protocadherin 10): Pcdh10<tm1bNarl>/Pcdh10<tm1bNarl>
- Pcdh15: Pcdh15<av-5J>/Pcdh15<av-5J> PMID:16799054; Pcdh15<m1Btlr>/Pcdh15<m1Btlr>; Pcdh15<m2Btlr>/Pcdh15<m2Btlr>; 3 more
- Pcdh18: Pcdh18<tm1.1(KOMP)Vlcg>/Pcdh18<tm1.1(KOMP)Vlcg>
- Pcdh9: Pcdh9<tm1.1(KOMP)Vlcg>/Pcdh9<+>
- Pcgf1: Pcgf1<tm1.1(KOMP)Vlcg>/Pcgf1<+>
- Pcgf3: Pcgf3<em1(IMPC)Bay>/Pcgf3<+>
- Pcif1: Pcif1<em1(IMPC)Bay>/Pcif1<em1(IMPC)Bay>
- Pcsk5: Pcsk5<tm1b(KOMP)Mbp>/Pcsk5<+>
- Pcyox1l: Pcyox1l<em1(IMPC)J>/Pcyox1l<em1(IMPC)J>
- Pde1a: Pde1a<em1(IMPC)H>/Pde1a<em1(IMPC)H>
- Pde1b: Pde1b<tm1Cvv>/Pde1b<tm1Cvv> PMID:12077213; Pde1b<tm1b(EUCOMM)Wtsi>/Pde1b<tm1b(EUCOMM)Wtsi>
- Pde4c (phosphodiesterase 4C, cAMP specific): Pde4c<tm1.1(KOMP)Wtsi>/Pde4c<tm1.1(KOMP)Wtsi>
- Pde4dip: Pde4dip<tm1Mhda>/Pde4dip<tm1Mhda> PMID:25308000
- Pde6b: Pde6b<tm1b(KOMP)Wtsi>/Pde6b<tm1b(KOMP)Wtsi>
- Pdxp: Pdxp<em1(IMPC)J>/Pdxp<em1(IMPC)J>
- Pdzd8: Pdzd8<tm1b(EUCOMM)Wtsi>/Pdzd8<tm1b(EUCOMM)Wtsi>
- Pedm29: Pedm29/Pedm29
- Pepd (peptidase D): Pepd<tm1b(KOMP)Wtsi>/Pepd<tm1b(KOMP)Wtsi>
- Pgbd5: Pgbd5<em1(IMPC)Tcp>/Pgbd5<em1(IMPC)Tcp>
- Phf11c: Phf11c<em1(IMPC)Tcp>/Phf11c<em1(IMPC)Tcp>
- Phf14: Phf14<em1(IMPC)Hmgu>/Phf14<+>
- Phip: Phip<em1(IMPC)Tcp>/Phip<+>
- Pign: Pign<em1(IMPC)Mbp>/Pign<+>
- Pip4k2c: Pip4k2c<tm1b(KOMP)Wtsi>/Pip4k2c<tm1b(KOMP)Wtsi>
- Pip4p1: Pip4p1<em1(IMPC)Ccpcz>/Pip4p1<em1(IMPC)Ccpcz>
- Pitpnc1: Pitpnc1<em1(IMPC)Kmpc>/Pitpnc1<em1(IMPC)Kmpc>
- Pitx3: Pitx3<tm1.1(KOMP)Vlcg>/Pitx3<tm1.1(KOMP)Vlcg>
- Pjvk: Pjvk<em1(IMPC)J>/Pjvk<em1(IMPC)J>
- Pla2g2d: Pla2g2d<tm1.1(KOMP)Vlcg>/Pla2g2d<tm1.1(KOMP)Vlcg>
- Plb1: Plb1<em1(IMPC)J>/Plb1<em1(IMPC)J>
- Plbd2: Plbd2<em1(IMPC)J>/Plbd2<em1(IMPC)J>
- Plcb1: Plcb1<tm1Hssh>/Plcb1<tm1Hssh> PMID:17667964; Plcb1<em1(IMPC)Mbp>/Plcb1<+>
- Plekha3: Plekha3<tm1.1(KOMP)Vlcg>/Plekha3<tm1.1(KOMP)Vlcg>
- Plin2: Plin2<tm1.1Asg>/Plin2<tm1.1Asg> PMID:23402988
- Plin5: Plin5<tm1Tosu>/Plin5<tm1Tosu> PMID:22532565
- Plxna4 (plexin A4): Plxna4<em1(IMPC)Mbp>/Plxna4<em1(IMPC)Mbp>
- Pnck (pregnancy upregulated non-ubiquitously expressed CaM kinase): Pnck<tm1b(KOMP)Wtsi>/Pnck<tm1b(KOMP)Wtsi>
- Pnisr: Pnisr<em1(IMPC)Ccpcz>/Pnisr<+>
- Pnpla6: Pnpla6<tm1Blw>/Pnpla6<+> PMID:12640454
- Pnpla7: Pnpla7<tm1.2Murm>/Pnpla7<tm1.2Murm> PMID:36719796
- Polr2l: Polr2l<em1(IMPC)J>/Polr2l<+>
- Pou4f3: Pou4f3<tm1Rsd>/Pou4f3<tm1Rsd> PMID:8637595; Pou4f3<tm1Rsd>/Pou4f3<tm1Rsd> PMID:10452377; Pou4f3<ddl>/Pou4f3<ddl> PMID:15254021
- Pparg: Pparg<tm1.1Auw>/Pparg<tm1.1Auw> PMID:19117549
- Ppargc1a: Ppargc1a<tm1Brsp>/Ppargc1a<tm1Brsp> PMID:15454086
- Ppfia3: Ppfia3<em1(IMPC)J>/Ppfia3<em1(IMPC)J>
- Ppil6 (peptidylprolyl isomerase (cyclophilin)-like 6): Ppil6<em1(IMPC)Hmgu>/Ppil6<em1(IMPC)Hmgu>
- Ppp1r26: Ppp1r26<tm1.1(KOMP)Vlcg>/Ppp1r26<tm1.1(KOMP)Vlcg>
- Ppp1r9b: Ppp1r9b<tm1.1(KOMP)Vlcg>/Ppp1r9b<tm1.1(KOMP)Vlcg>
- Ppp2r2b: Ppp2r2b<tm1b(KOMP)Wtsi>/Ppp2r2b<tm1b(KOMP)Wtsi>
- Ppp4r2: Ppp4r2<tm2b(EUCOMM)Hmgu>/Ppp4r2<+>
- Prdm14: Prdm14<tm1a(EUCOMM)Wtsi>/Prdm14<tm1a(EUCOMM)Wtsi>
- Prdm8: Prdm8<em1(IMPC)Wtsi>/Prdm8<em1(IMPC)Wtsi>
- Prim1: Prim1<em1(IMPC)J>/Prim1<+>
- Prkar2b (protein kinase, cAMP dependent regulatory, type II beta): Prkar2b<tm3Gsm>/Prkar2b<tm3Gsm> PMID:23569242
- Prl3d1: Prl3d1<em1(IMPC)Bay>/Prl3d1<em1(IMPC)Bay>
- Prmt8: Prmt8<tm1d(EUCOMM)Wtsi>/Prmt8<tm1d(EUCOMM)Wtsi> PMID:26665171
- Prom2: Prom2<tm1.1(KOMP)Vlcg>/Prom2<tm1.1(KOMP)Vlcg>; Prom2<tm1.1(KOMP)Vlcg>/Prom2<+>
- Prpf6: Prpf6<tm1.1(KOMP)Vlcg>/Prpf6<+>
- Prrc2c: Prrc2c<em1(IMPC)J>/Prrc2c<+>
- Prss3b: Prss3b<tm1b(KOMP)Wtsi>/Prss3b<tm1b(KOMP)Wtsi>
- Psap: Psap<tm2Suz>/Psap<tm2Suz> PMID:11371512; Psap<tm1Suz>/Psap<tm1Suz> PMID:9678511; Psap<tm4.1Ggb>/Psap<tm4.1Ggb> PMID:23446636
- Psmc6: Psmc6<tm1b(KOMP)Wtsi>/Psmc6<+>
- Psmg1: Psmg1<tm1b(KOMP)Wtsi>/Psmg1<+>
- Ptchd1: Ptchd1<tm2.2Gfng>/Y PMID:27007844; Ptchd1<tm1b(KOMP)IcsOrl>/Y; Ptchd1<tm1b(KOMP)IcsOrl>/Ptchd1<tm1b(KOMP)IcsOrl>
- Ptms: Ptms<tm1.1(KOMP)Wtsi>/Ptms<+>
- Ptp4a3: Ptp4a3<em1(IMPC)Mbp>/Ptp4a3<em1(IMPC)Mbp>
- Ptprf: Ptprf<tm1Wjh>/Ptprf<tm1Wjh> PMID:15302123
- Ptprg: Ptprg<Gt(OST142086)Lex>/Ptprg<Gt(OST142086)Lex> PMID:23029056
- Ptprk: Ptprk<em1(IMPC)J>/Ptprk<em1(IMPC)J>
- Ptpru: Ptpru<tm1.1(KOMP)Vlcg>/Ptpru<tm1.1(KOMP)Vlcg>
- Pv: Pv/Pv<+>
- Pwwp3a: Pwwp3a<em1(IMPC)Tcp>/Pwwp3a<em1(IMPC)Tcp>
- Pxdn: Pxdn<em1(IMPC)J>/Pxdn<em1(IMPC)J>
- Rab11fip4: Rab11fip4<em1(IMPC)J>/Rab11fip4<em1(IMPC)J>
- Rab31: Rab31<em1(IMPC)J>/Rab31<em1(IMPC)J>
- Rab3gap2: Rab3gap2<tm1b(KOMP)Wtsi>/Rab3gap2<tm1b(KOMP)Wtsi>
- Rab5b: Rab5b<em1(IMPC)J>/Rab5b<em1(IMPC)J>
- Rab6b: Rab6b<em1(IMPC)J>/Rab6b<em1(IMPC)J>
- Rac1: Rac1<em1(IMPC)Mbp>/Rac1<+>
- Rad18: Rad18<tm1a(EUCOMM)Wtsi>/Rad18<tm1a(EUCOMM)Wtsi> PMID:24652767
- Rai2: Rai2<em1(IMPC)Bay>/Y
- Ralgapa1: Ralgapa1<em1(IMPC)J>/Ralgapa1<+>
- Rap1gap2: Rap1gap2<tm1b(EUCOMM)Hmgu>/Rap1gap2<tm1b(EUCOMM)Hmgu>
- Rap2b (RAP2B, member of RAS oncogene family): Rap2b<tm1.1(KOMP)Vlcg>/Rap2b<tm1.1(KOMP)Vlcg>
- Rasgrf1: Rasgrf1<tm1bNarl>/Rasgrf1<tm1bNarl>
- Rbck1: Rbck1<tm1b(EUCOMM)Hmgu>/Rbck1<+>
- Rbm4b: Rbm4b<tm1.1(KOMP)Vlcg>/Rbm4b<tm1.1(KOMP)Vlcg>
- Relch: Relch<em1(IMPC)J>/Relch<em1(IMPC)J>
- Rell1: Rell1<em1(IMPC)J>/Rell1<em1(IMPC)J>
- Rer1 (retention in endoplasmic reticulum sorting receptor 1): Rer1<tm1.1(KOMP)Vlcg>/Rer1<+>
- Rev3l: Rev3l<tm1b(EUCOMM)Hmgu>/Rev3l<+>
- Rfxap: Rfxap<em1(IMPC)J>/Rfxap<em1(IMPC)J>
- rg: rg/rg
- Rgs4: Rgs4<tm1Dgen>/Rgs4<tm1Dgen> PMID:21215802
- Rgs8: Rgs8<em1(IMPC)H>/Rgs8<em1(IMPC)H>
- Rgsc1002: Rgsc1002/Rgsc1002<+>
- Rgsc1152: Rgsc1152/Rgsc1152<+>
- Rgsc1497: Rgsc1497/Rgsc1497<+>
- Rgsc1543: Rgsc1543/Rgsc1543<+>
- Rgsc1556: Rgsc1556/Rgsc1556<+>
- Rgsc1670: Rgsc1670/Rgsc1670<+>
- Rgsc1699: Rgsc1699/Rgsc1699<+>
- Rgsc1769: Rgsc1769/Rgsc1769<+>
- Rgsc1798: Rgsc1798/Rgsc1798<+>
- Rgsc23: Rgsc23/Rgsc23<+>
- Rgsc386: Rgsc386/Rgsc386<+>
- Rgsc73: Rgsc73/Rgsc73<+>
- Rgsc934: Rgsc934/Rgsc934<+>
- Rgsc974: Rgsc974/Rgsc974<+>
- Rhpn1 (rhophilin, Rho GTPase binding protein 1): Rhpn1<tm1b(KOMP)Wtsi>/Rhpn1<tm1b(KOMP)Wtsi>
- Rimklb: Rimklb<tm1.1(KOMP)Vlcg>/Rimklb<tm1.1(KOMP)Vlcg>
- Rnf10: Rnf10<tm1b(KOMP)Wtsi>/Rnf10<tm1b(KOMP)Wtsi>
- Rnf112: Rnf112<tm1.1(KOMP)Vlcg>/Rnf112<tm1.1(KOMP)Vlcg>
- Rnf123: Rnf123<em1(IMPC)J>/Rnf123<em1(IMPC)J>
- Rnf148: Rnf148<em1(IMPC)Ccpcz>/Rnf148<em1(IMPC)Ccpcz>
- Rnf166: Rnf166<em1(IMPC)J>/Rnf166<em1(IMPC)J>
- Rnf19a: Rnf19a<Gt(OST244733)Lex>/Rnf19a<Gt(OST244733)Lex> PMID:26553645
- Rnf20: Rnf20<tm1.1(KOMP)Vlcg>/Rnf20<+>
- Rnf208: Rnf208<em1(IMPC)Ccpcz>/Rnf208<em1(IMPC)Ccpcz>
- Rnf214: Rnf214<em1(IMPC)J>/Rnf214<em1(IMPC)J>
- Rogdi: Rogdi<tm1.2Ics>/Rogdi<tm1.2Ics> PMID:38172607
- Romo1: Romo1<em1(IMPC)Kmpc>/Romo1<+>
- Rpe65: Rpe65<tm1a(EUCOMM)Hmgu>/Rpe65<tm1a(EUCOMM)Hmgu>
- Rrs1: Rrs1<tm1.1(KOMP)Vlcg>/Rrs1<+>
- Rsph9: Rsph9<tm1.1(KOMP)Vlcg>/Rsph9<+>
- Rtl4: Rtl4<tm1.1Fuis>/Rtl4<tm1.1Fuis> PMID:26402067
- Rtp4: Rtp4<tm1b(EUCOMM)Hmgu>/Rtp4<tm1b(EUCOMM)Hmgu>
- Rubie (RNA upstream of Bmp4 expressed in inner ear): Rubie<SWR-J>/Rubie<SWR-J> PMID:22253730
- Rundc3b: Rundc3b<em1(IMPC)Bay>/Rundc3b<em1(IMPC)Bay>
- Rxylt1: Rxylt1<em1(IMPC)J>/Rxylt1<+>
- Ryr3: Ryr3<tm1Tno>/Ryr3<tm1Tno> PMID:8702664; Ryr3<tm2Tno>/Ryr3<tm2Tno> PMID:8702664
- Sacm1l: Sacm1l<tm1b(KOMP)Wtsi>/Sacm1l<+>
- Safb2: Safb2<em1(IMPC)J>/Safb2<em1(IMPC)J>
- Sall3: Sall3<tm1.1(KOMP)Mbp>/Sall3<+>
- Samd11: Samd11<em1(IMPC)J>/Samd11<em1(IMPC)J>
- Satb1 (special AT-rich sequence binding protein 1): Satb1<tm1b(EUCOMM)Hmgu>/Satb1<+>
- Saxo1: Saxo1<tm1b(EUCOMM)Hmgu>/Saxo1<tm1b(EUCOMM)Hmgu>
- Sbf1: Sbf1<em1(IMPC)Mbp>/Sbf1<em1(IMPC)Mbp>
- Sbspon (somatomedin B and thrombospondin, type 1 domain containing): Sbspon<em1(IMPC)Ccpcz>/Sbspon<em1(IMPC)Ccpcz>
- Scamp5: Scamp5<tm1.1(KOMP)Vlcg>/Scamp5<+>
- Scand1: Scand1<em1(IMPC)H>/Scand1<em1(IMPC)H>
- Scg3: Scg3<em1(IMPC)J>/Scg3<em1(IMPC)J>
- Scg5: Scg5<em1(IMPC)Mbp>/Scg5<em1(IMPC)Mbp>
- Scn1a: Scn1a<em1Anord>/Scn1a<em1Anord> PMID:33910599
- Sdk1: Sdk1<em1(IMPC)Kmpc>/Sdk1<em1(IMPC)Kmpc>
- Sec14l1: Sec14l1<em1(IMPC)J>/Sec14l1<em1(IMPC)J>
- Sec61b: Sec61b<em1(IMPC)Mbp>/Sec61b<em1(IMPC)Mbp>
- Selenop: Selenop<tm2Rfb>/Selenop<tm2Rfb> PMID:17311913
- Serpina3i: Serpina3i<em1(IMPC)J>/Serpina3i<em1(IMPC)J>
- Serpinb2 (serine (or cysteine) peptidase inhibitor, clade B, member 2): Serpinb2<tm1b(EUCOMM)Wtsi>/Serpinb2<tm1b(EUCOMM)Wtsi>
- Sertad4b: Sertad4b<tm1b(EUCOMM)Wtsi>/Sertad4b<tm1b(EUCOMM)Wtsi>
- Setd3 (SET domain containing 3): Setd3<tm1.1(NCOM)Mfgc>/Setd3<tm1.1(NCOM)Mfgc>
- Setd6: Setd6<tm1.1(KOMP)Mbp>/Setd6<tm1.1(KOMP)Mbp>
- Sf3b3 (splicing factor 3b, subunit 3): Sf3b3<em1(IMPC)J>/Sf3b3<+>
- Sgip1 (SH3-domain GRB2-like (endophilin) interacting protein 1): Sgip1<tm1b(EUCOMM)Hmgu>/Sgip1<tm1b(EUCOMM)Hmgu>
- Sgsm3: Sgsm3<em1(IMPC)Bay>/Sgsm3<em1(IMPC)Bay>
- Sh3rf2: Sh3rf2<tm1Zhxu>/Sh3rf2<+> PMID:30540932
- Sh3yl1: Sh3yl1<em1(IMPC)Mbp>/Sh3yl1<em1(IMPC)Mbp>
- Shank2: Shank2<tm1Mgle>/Shank2<+> PMID:22699620; Shank2<em2(IMPC)Rbrc>/Shank2<em2(IMPC)Rbrc>
- Shank3: Shank3<tm2.1Bux>/Shank3<tm2.1Bux> PMID:30302388
- Shisa4: Shisa4<tm1b(KOMP)Wtsi>/Shisa4<tm1b(KOMP)Wtsi>
- Shisa7 (shisa family member 7): Shisa7<em1(IMPC)J>/Shisa7<em1(IMPC)J>
- Shisa9: Shisa9<em1(IMPC)H>/Shisa9<em1(IMPC)H>
- Shtn1: Shtn1<em1(IMPC)J>/Shtn1<em1(IMPC)J>
- Sigmar1: Sigmar1<tm1.1(KOMP)Wtsi>/Sigmar1<tm1.1(KOMP)Wtsi>
- Sipa1l1: Sipa1l1<tm1.1(KOMP)Vlcg>/Sipa1l1<tm1.1(KOMP)Vlcg>; Sipa1l1<tm1Taki>/Sipa1l1<tm1Taki> PMID:35121636
- Sirt2: Sirt2<tm1a(EUCOMM)Wtsi>/Sirt2<tm1a(EUCOMM)Wtsi>
- Ska2: Ska2<tm1b(KOMP)Wtsi>/Ska2<+>
- Skax12: Skax12/Skax12<+>
- Slain2: Slain2<em1(IMPC)J>/Slain2<+>
- Slbp: Slbp<tm1.1(KOMP)Vlcg>/Slbp<+>
- Slc12a2: Slc12a2<tm1Dlp>/Slc12a2<tm1Dlp> PMID:10369265; Slc12a2<tm1Bhk>/Slc12a2<tm1Bhk> PMID:10683373; Slc12a2<tm2Bhk>/Slc12a2<tm2Bhk> PMID:10683373; 1 more
- Slc18a3: Chat/Slc18a3<tm1Vpra>/Chat/Slc18a3<tm1Vpra> PMID:21423695; Chat/Slc18a3<tm1Vpra>/Chat/Slc18a3<tm1.1Vpra> PMID:21423695
- Slc22a3: Slc22a3<em1(IMPC)Mbp>/Slc22a3<em1(IMPC)Mbp>
- Slc24a3: Slc24a3<em#Ebje>/Slc24a3<em#Ebje> PMID:33214341; Slc24a3<em#Ebje>/Slc24a3<+> PMID:33214341
- Slc25a18 (solute carrier family 25 (mitochondrial carrier), member 18): Slc25a18<em1(IMPC)Mbp>/Slc25a18<em1(IMPC)Mbp>
- Slc25a44: Slc25a44<em1(IMPC)J>/Slc25a44<em1(IMPC)J>
- Slc26a10: Slc26a10<em1(IMPC)J>/Slc26a10<em1(IMPC)J>
- Slc26a11: Slc26a11<em1(IMPC)Mbp>/Slc26a11<em1(IMPC)Mbp>
- Slc35b4: Slc35b4<tm1.1(KOMP)Vlcg>/Slc35b4<+>
- Slc38a12: Tmem104<tm1.1(KOMP)Vlcg>/Tmem104<tm1.1(KOMP)Vlcg>
- Slc38a8: Slc38a8<em1(IMPC)Bay>/Slc38a8<em1(IMPC)Bay>
- Slc44a1: Slc44a1<tm1b(EUCOMM)Hmgu>/Slc44a1<tm1b(EUCOMM)Hmgu>
- Slc45a2: Slc45a2<uw-bls>/Slc45a2<uw-bls>
- Slc4a10: Slc4a10<tm1b(KOMP)Wtsi>/Slc4a10<tm1b(KOMP)Wtsi>
- Slc5a5: Slc5a5<tm1b(KOMP)Wtsi>/Slc5a5<tm1b(KOMP)Wtsi>
- Slc6a1: Slc6a1<tm1Mlit>/Slc6a1<tm1Mlit> PMID:16683252
- Slc6a3: Slc6a3<tm1Hhg>/Slc6a3<tm1Hhg> PMID:16754872; Slc6a3<tm1Wzh>/Slc6a3<tm1Wzh> PMID:19750538; Slc6a3<tm1(cre)Xz>/Slc6a3<+> PMID:21795541; 1 more
- Slc6a4: Slc6a4<tm1Kpl>/Slc6a4<+> PMID:9547354
- Slc6a5 (solute carrier family 6 (neurotransmitter transporter, glycine), member 5): Slc6a5<m1J>/Slc6a5<+> PMID:22272310
- Slc6a8: Slc6a8<tm1.2Clar>/Y PMID:21249153
- Slitrk2: Slitrk2<tm1.1Jaru>/Slitrk2<tm1.1Jaru> PMID:35789858
- Slitrk6: Slitrk6<tm1.1Jaru>/Slitrk6<tm1.1Jaru> PMID:21298075
- Slk: Slk<em1(IMPC)Bay>/Slk<+>
- Smarca2: Smarca2<em1(IMPC)J>/Smarca2<em1(IMPC)J>
- Smarcad1: Smarcad1<tm1b(EUCOMM)Hmgu>/Smarcad1<tm1b(EUCOMM)Hmgu>
- Smc3: Smc3<tm1.2Toshi>/Smc3<+> PMID:28408410
- Smg9: Smg9<em1(IMPC)J>/Smg9<+>
- Smurf1: Smurf1<tm1b(EUCOMM)Wtsi>/Smurf1<tm1b(EUCOMM)Wtsi>
- Snai2: Snai2<tm2Grid>/Snai2<tm2Grid> PMID:12149208
- Snap25: Snap25<tm1Bark>/Snap25<tm1Bark> PMID:19043548
- Snph: Snph<tm1.1(KOMP)Vlcg>/Snph<tm1.1(KOMP)Vlcg>
- Snrnp27: Snrnp27<tm1b(EUCOMM)Wtsi>/Snrnp27<+>
- Snx18: Snx18<tm1.1(KOMP)Vlcg>/Snx18<+>
- Snx22: Snx22<tm1.1(KOMP)Wtsi>/Snx22<tm1.1(KOMP)Wtsi>
- Snx25: Snx25<tm1b(KOMP)Wtsi>/Snx25<+>
- Sobp: Sobp<jc>/Sobp<jc> PMID:16962269
- Son: Son<em1.1Bcgen>/Son<+> PMID:38290089
- Sox14: Sox14<em1(IMPC)Ccpcz>/Sox14<em1(IMPC)Ccpcz>
- Sox21: Sox21<em1(IMPC)Mbp>/Sox21<em1(IMPC)Mbp>
- Sp4: Sp4<tm3(Sp4)Krc>/Sp4<tm3(Sp4)Krc> PMID:20634195
- Sp5: Sp5<tm1b(KOMP)Wtsi>/Sp5<tm1b(KOMP)Wtsi>
- Spag4: Spag4<tm1.1(KOMP)Mbp>/Spag4<tm1.1(KOMP)Mbp>
- Specc1l: Specc1l<em1(IMPC)J>/Specc1l<em1(IMPC)J>
- Spin1: Spin1<tm1.1(KOMP)Vlcg>/Spin1<+>
- Sprr1a: Sprr1a<em1(IMPC)J>/Sprr1a<em1(IMPC)J>
- Spry4: Spry4<tm1b(KOMP)Mbp>/Spry4<tm1b(KOMP)Mbp>
- Spryd3: Spryd3<tm1a(EUCOMM)Hmgu>/Spryd3<tm1a(EUCOMM)Hmgu>
- Srp72: Srp72<em1(IMPC)Bay>/Srp72<+>
- Srr: Srr<tm1.2Jtc>/Srr<tm1.2Jtc> PMID:19065142
- Srsf5 (serine and arginine-rich splicing factor 5): Srsf5<em1(IMPC)J>/Srsf5<+>
- Ssbp2: Ssbp2<tm1b(KOMP)Wtsi>/Ssbp2<tm1b(KOMP)Wtsi>
- St3gal5 (ST3 beta-galactoside alpha-2,3-sialyltransferase 5): St3gal5<tm1Rlp>/St3gal5<tm1Rlp> PMID:21333627
- St7: St7<em1(IMPC)J>/St7<em1(IMPC)J>
- Stau2: Stau2<em1(IMPC)Mbp>/Stau2<em1(IMPC)Mbp>
- Steap2: Steap2<tm1b(EUCOMM)Hmgu>/Steap2<tm1b(EUCOMM)Hmgu>
- Steap3: Steap3<tm1b(EUCOMM)Hmgu>/Steap3<+>; Steap3<tm1b(EUCOMM)Hmgu>/Steap3<tm1b(EUCOMM)Hmgu>
- Stim2: Stim2<tm1.1(KOMP)Vlcg>/Stim2<+>
- Stk35: Stk35<em1(IMPC)J>/Stk35<em1(IMPC)J>
- Stmn2: Stmn2<em1(IMPC)Kmpc>/Stmn2<+>
- Strbp: Strbp<em1(IMPC)Hmgu>/Strbp<em1(IMPC)Hmgu>
- Strn3: Strn3<tm1b(KOMP)Wtsi>/Strn3<+>
- Stx16: Stx16<tm1b(KOMP)Wtsi>/Stx16<tm1b(KOMP)Wtsi>
- Stx6: Stx6<em1(IMPC)H>/Stx6<em1(IMPC)H>
- Stxbp1: Stxbp1<tm1b(EUCOMM)Hmgu>/Stxbp1<+>
- Stxbp5l: Stxbp5l<tm1.1(KOMP)Vlcg>/Stxbp5l<tm1.1(KOMP)Vlcg>
- Svbp: Svbp<em1Mjom>/Svbp<em1Mjom> PMID:31363758
- Syn3: Syn3<tm1.1(KOMP)Vlcg>/Syn3<tm1.1(KOMP)Vlcg>
- Syncrip: Syncrip<tm1b(EUCOMM)Hmgu>/Syncrip<+>
- Syngap1: Syngap1<tm1Rlh>/Syngap1<+> PMID:23141534
- Synm: Synm<tm1.1Ics>/Synm<tm1.1Ics> PMID:25179606
- Syt4: Syt4<em2(IMPC)H>/Syt4<em2(IMPC)H>
- Tacr1: Tacr1<tm1Sph>/Tacr1<tm1Sph> PMID:9748515
- Taf1c: Taf1c<em1(IMPC)Bay>/Taf1c<+>
- Taf2 (TATA-box binding protein associated factor 2): Taf2<tm1b(EUCOMM)Hmgu>/Taf2<+>
- Tafa1: Tafa1<tm1.1(KOMP)Vlcg>/Tafa1<tm1.1(KOMP)Vlcg>
- Tanc2: Tanc2<em1(IMPC)Hmgu>/Tanc2<em1(IMPC)Hmgu>
- Taok1: Taok1<em1Bcgen>/Taok1<+> PMID:37656623
- Tars3: Tars3<em1(IMPC)J>/Tars3<em1(IMPC)J>
- Tas2r103: Tas2r103<em1(IMPC)J>/Tas2r103<em1(IMPC)J>
- Tat: Tat<em1(IMPC)J>/Tat<em1(IMPC)J>
- Tbc1d30: Tbc1d30<em1(IMPC)J>/Tbc1d30<em1(IMPC)J>
- Tbx10: Tbx10<Dc>/Tbx10<+> PMID:5297683
- Tchh: Tchh<em1(IMPC)J>/Tchh<em1(IMPC)J>
- Tdrd3: Tdrd3<em1(IMPC)J>/Tdrd3<em1(IMPC)J>
- Tecpr2 (tectonin beta-propeller repeat containing 2): Tecpr2<em1(IMPC)J>/Tecpr2<em1(IMPC)J>
- Tent4a: Tent4a<tm1b(EUCOMM)Hmgu>/Tent4a<tm1b(EUCOMM)Hmgu>
- Tfpi2: Tfpi2<em1(IMPC)Kmpc>/Tfpi2<em1(IMPC)Kmpc>
- Tgfb1: Tgfb1<tm1Mki>/Tgfb1<tm1Mki> PMID:23503843
- Thra: Thra<tm1b(EUCOMM)Wtsi>/Thra<+>
- Thrb: Thrb<tm1.1Syc>/Thrb<tm1.1Syc> PMID:15983791
- Thsd7a: Thsd7a<tm1b(KOMP)Mbp>/Thsd7a<tm1b(KOMP)Mbp>
- Tim: Tim<T(4;17)3Lws>/Tim<+> PMID:2320026
- Timm22: Timm22<tm1b(KOMP)Wtsi>/Timm22<+>
- tip: tip/tip
- Tmem129: Tmem129<tm1.1(KOMP)Vlcg>/Tmem129<tm1.1(KOMP)Vlcg>
- Tmem132b: Tmem132b<em1(IMPC)Ccpcz>/Tmem132b<em1(IMPC)Ccpcz>
- Tmem151b: Tmem151b<tm1b(KOMP)Wtsi>/Tmem151b<tm1b(KOMP)Wtsi>
- Tmem184b: Tmem184b<tm1.1(KOMP)Vlcg>/Tmem184b<tm1.1(KOMP)Vlcg>
- Tmem203 (transmembrane protein 203): Tmem203<em1(IMPC)H>/Tmem203<em1(IMPC)H>
- Tmem240 (transmembrane protein 240): Tmem240<em1(IMPC)Ccpcz>/Tmem240<em1(IMPC)Ccpcz>
- Tmem33: Tmem33<em1(IMPC)J>/Tmem33<em1(IMPC)J>
- Tmem60: Tmem60<em1(IMPC)Ccpcz>/Tmem60<em1(IMPC)Ccpcz>
- Tmem63b (transmembrane protein 63b): Tmem63b<tm1b(EUCOMM)Wtsi>/Tmem63b<+>
- tmgc20: tmgc20/tmgc20 PMID:17629744
- Tmod2: Tmod2<tm1b(KOMP)Wtsi>/Tmod2<tm1b(KOMP)Wtsi>
- Tmub1: Tmub1<tm1Lex>/Tmub1<tm1Lex>
- Tomm40: Tomm40<em1(IMPC)J>/Tomm40<+>
- Tomt: Tomt<m1Btlr>/Tomt<m1Btlr> PMID:18794526; Tomt<em1(IMPC)Tcp>/Tomt<em1(IMPC)Tcp>
- Topors: Topors<em1(IMPC)J>/Topors<em1(IMPC)J>
- Tppp: Tppp<tm1.1(KOMP)Vlcg>/Tppp<tm1.1(KOMP)Vlcg>
- Tpte: Tpte<em1(IMPC)Kmpc>/Tpte<em1(IMPC)Kmpc>
- Trdmt1: Trdmt1<tm1b(EUCOMM)Hmgu>/Trdmt1<tm1b(EUCOMM)Hmgu>
- Trib2: Trib2<tm1b(KOMP)Wtsi>/Trib2<tm1b(KOMP)Wtsi>
- Trim3: Trim3<tm1b(EUCOMM)Hmgu>/Trim3<tm1b(EUCOMM)Hmgu>
- Trim46: Trim46<em1(IMPC)J>/Trim46<em1(IMPC)J>
- Trim7: Trim7<em1(IMPC)Bay>/Trim7<em1(IMPC)Bay>
- Trip13: Trip13<tm1.1(KOMP)Vlcg>/Trip13<tm1.1(KOMP)Vlcg>
- Trp53bp2: Trp53bp2<tm1b(EUCOMM)Hmgu>/Trp53bp2<+>
- Trpm3: Trpm3<em1(IMPC)J>/Trpm3<em1(IMPC)J>
- Tspan5: Tspan5<em1(IMPC)Kmpc>/Tspan5<em1(IMPC)Kmpc>
- Tspan7: Tspan7<em1(IMPC)J>/Y; Tspan7<em1(IMPC)J>/Tspan7<em1(IMPC)J>
- Tspyl2: Tspyl2<tm1b(KOMP)Wtsi>/Y; Tspyl2<tm1b(KOMP)Wtsi>/Tspyl2<tm1b(KOMP)Wtsi>
- Tspyl4: Tspyl4<em1(IMPC)J>/Tspyl4<em1(IMPC)J>
- tth: tth/tth
- Ttll10: Ttll10<em1(IMPC)J>/Ttll10<em1(IMPC)J>
- Tuba1a: Tuba1a<Jna>/Tuba1a<+> PMID:17218254
- Tuba8: Tuba8<em1(IMPC)J>/Tuba8<em1(IMPC)J>
- Tubal3: Tubal3<em1(IMPC)J>/Tubal3<em1(IMPC)J>
- Tubb2a: Tubb2a<em1(IMPC)J>/Tubb2a<em1(IMPC)J>
- Tubb2b (tubulin, beta 2B class IIB): Tubb2b<brdp>/Tubb2b<+> PMID:23727838
- Tube1: Tube1<em1(IMPC)Hmgu>/Tube1<+>
- Tubgcp4: Tubgcp4<em1(IMPC)J>/Tubgcp4<+>
- Txndc11: Txndc11<em1(IMPC)J>/Txndc11<em1(IMPC)J>
- Txndc5: Txndc5<tm1.1(KOMP)Vlcg>/Txndc5<tm1.1(KOMP)Vlcg>
- Ubap2: Ubap2<em1(IMPC)J>/Ubap2<em1(IMPC)J>
- Ube2a: Ube2a<tm1.1(KOMP)Vlcg>/Y
- Ube2c: Ube2c<tm1.1(KOMP)Wtsi>/Ube2c<+>
- Ube2j2 (ubiquitin-conjugating enzyme E2J 2): Ube2j2<em1(IMPC)Rbrc>/Ube2j2<em1(IMPC)Rbrc>
- Ube2n: Ube2n<em1(IMPC)Ccpcz>/Ube2n<+>
- Ube3a: Ube3a<em1(IMPC)Hmgu>/Ube3a<em1(IMPC)Hmgu>
- Ubl7: Ubl7<em1(IMPC)Tcp>/Ubl7<em1(IMPC)Tcp>
- Uchl1: Uchl1<tm1b(EUCOMM)Hmgu>/Uchl1<+>
- Uhrf2 (ubiquitin-like, containing PHD and RING finger domains 2): Uhrf2<tm1b(EUCOMM)Wtsi>/Uhrf2<tm1b(EUCOMM)Wtsi>
- Unc5c: Unc5c<rcmTg(Tert)5Hwl>/Unc5c<rcmTg(Tert)5Hwl> PMID:14562603
- Unc79: Unc79<Lwt>/Unc79<+> PMID:20714347
- Upf3b: Upf3b<em1(IMPC)Tcp>/Y; Upf3b<em1(IMPC)Tcp>/Upf3b<em1(IMPC)Tcp>
- Ush1c: Ush1c<tm1Bkts>/Ush1c<tm1Bkts> PMID:17174357; Ush1c<tm1Xzl>/Ush1c<tm1Xzl> PMID:20211154
- Ush1g: Ush1g<js-seal>/Ush1g<js-seal> PMID:1927362; Ush1g<js>/Ush1g<js> PMID:1442008
- Usp2: Usp2<tm1.1Bjc>/Usp2<tm1.1Bjc> PMID:21966515
- Usp42: Usp42<tm2a(EUCOMM)Wtsi>/Usp42<tm2a(EUCOMM)Wtsi>; Usp42<tm2a(EUCOMM)Wtsi>/Usp42<tm2a(EUCOMM)Wtsi> PMID:24652767
- Vgf: Vgf<tm1Srjs>/Vgf<tm1Srjs> PMID:10433265; Vgf<em1(IMPC)H>/Vgf<em1(IMPC)H>
- Vim: Vim<tm1Cba>/Vim<tm1Cba> PMID:9888296
- Vkorc1l1: Vkorc1l1<em1(IMPC)J>/Vkorc1l1<em1(IMPC)J>
- Vldlr: Vldlr<tm1Her>/Vldlr<tm1Her> PMID:12167620; Vldlr<em1(IMPC)Mbp>/Vldlr<em1(IMPC)Mbp>
- Vsig4: Vsig4<tm1b(EUCOMM)Hmgu>/Vsig4<tm1b(EUCOMM)Hmgu>
- Vti1a: Vti1a<tm1.1(KOMP)Vlcg>/Vti1a<tm1.1(KOMP)Vlcg>
- Washc4 (WASH complex subunit 4): Washc4<em1(IMPC)J>/Washc4<+>
- Wbp1l: Wbp1l<tm2b(EUCOMM)Hmgu>/Wbp1l<tm2b(EUCOMM)Hmgu>
- Wbp2: Wbp2<tm2a(EUCOMM)Wtsi>/Wbp2<tm2a(EUCOMM)Wtsi>
- Wdr36: Wdr36<tm1.1(KOMP)Vlcg>/Wdr36<+>
- Wdr41: Wdr41<em1(IMPC)J>/Wdr41<em1(IMPC)J>
- Wdr45: Wdr45<em1(IMPC)J>/Y; Wdr45<em1(IMPC)J>/Wdr45<em1(IMPC)J>
- Wdr47: Wdr47<tm1a(EUCOMM)Wtsi>/Wdr47<tm1a(EUCOMM)Wtsi>
- Wdr6: Wdr6<em1(IMPC)J>/Wdr6<em1(IMPC)J>
- Whl: Whl/Whl<+> PMID:7635289; Whl/Whl<+> PMID:8821757
- Whrn: Whrn<wi>/Whrn<wi> PMID:6034501; Whrn<hb>/Whrn<hb> PMID:27534441
- Wnk2: Wnk2<em1Murr>/Wnk2<em1Murr>
- Wsb2: Wsb2<tm1b(EUCOMM)Hmgu>/Wsb2<tm1b(EUCOMM)Hmgu>
- Wscd2: Wscd2<em1(IMPC)J>/Wscd2<em1(IMPC)J>
- Xrcc5 (X-ray repair complementing 5): Xrcc5<em1(IMPC)Ccpcz>/Xrcc5<em1(IMPC)Ccpcz>
- Yeats2: Yeats2<em1(IMPC)J>/Yeats2<+>
- Ypel3 (yippee like 3): Ypel3<tm1.1(KOMP)Vlcg>/Ypel3<tm1.1(KOMP)Vlcg>
- Zbtb16: Zbtb16<em1(IMPC)Mbp>/Zbtb16<em1(IMPC)Mbp>
- Zbtb20: Zbtb20<Tg(PDGFB-APPSwInd)20Lms>/0 PMID:17478722; Zbtb20<tm1Stoy>/Zbtb20<tm1Stoy> PMID:22689450
- Zbtb4: Zbtb4<tm1.1(KOMP)Vlcg>/Zbtb4<tm1.1(KOMP)Vlcg>
- Zbtb43: Zbtb43<tm1b(KOMP)Mbp>/Zbtb43<tm1b(KOMP)Mbp>
- Zbtb5: Zbtb5<tm2b(EUCOMM)Hmgu>/Zbtb5<tm2b(EUCOMM)Hmgu>
- Zc3h7a: Zc3h7a<em1(IMPC)J>/Zc3h7a<em1(IMPC)J>
- Zdhhc17 (zinc finger, DHHC domain containing 17): Zdhhc17<Gt(RRJ233)Byg>/Zdhhc17<Gt(RRJ233)Byg> PMID:21775500
- Zdhhc23: Zdhhc23<tm1.1(KOMP)Vlcg>/Zdhhc23<tm1.1(KOMP)Vlcg>
- Zdhhc3: Zdhhc3<tm1.1(KOMP)Vlcg>/Zdhhc3<tm1.1(KOMP)Vlcg>
- Zeb1: Zeb1<Tw>/Zeb1<+> PMID:10669096
- Zfand3: Zfand3<em1(IMPC)J>/Zfand3<em1(IMPC)J>
- Zfhx2: Zfhx2<em1(IMPC)Rbrc>/Zfhx2<em1(IMPC)Rbrc>
- Zfp142: Zfp142<tm1b(EUCOMM)Wtsi>/Zfp142<tm1b(EUCOMM)Wtsi>
- Zfp174: Zfp174<em1(IMPC)J>/Zfp174<em1(IMPC)J>
- Zfp202: Zfp202<tm1(NCOM)Cmhd>/Zfp202<tm1(NCOM)Cmhd>
- Zfp281: Zfp281<em1(IMPC)Mbp>/Zfp281<+>
- Zfp334: Zfp334<tm1.1(KOMP)Vlcg>/Zfp334<tm1.1(KOMP)Vlcg>
- Zfp407: Zfp407<em1(IMPC)J>/Zfp407<+>
- Zfp42: Zfp42<tm1b(KOMP)Mbp>/Zfp42<+>
- Zfp422: Zfp422<em1(IMPC)J>/Zfp422<em1(IMPC)J>
- Zfp512: Zfp512<em1(IMPC)J>/Zfp512<em1(IMPC)J>
- Zfp512b: Zfp512b<em1(IMPC)J>/Zfp512b<em1(IMPC)J>
- Zfp536: Zfp536<tm1.1(KOMP)Wtsi>/Zfp536<+>
- Zfp60: Zfp60<tm1b(KOMP)Mbp>/Zfp60<tm1b(KOMP)Mbp>; Zfp60<tm1b(KOMP)Mbp>/Zfp60<+>
- Zfp612: Zfp612<em1(IMPC)J>/Zfp612<em1(IMPC)J>
- Zfp629: Zfp629<em1(IMPC)Tcp>/Zfp629<em1(IMPC)Tcp>
- Zfp641: Zfp641<em1(IMPC)J>/Zfp641<em1(IMPC)J>
- Zfp804a: Zfp804a<em1(IMPC)Tcp>/Zfp804a<em1(IMPC)Tcp>
- Zfyve27: Zfyve27<tm1Kei>/Zfyve27<tm1Kei> PMID:33172474
- Zhx3: Zhx3<tm1.1(KOMP)Vlcg>/Zhx3<tm1.1(KOMP)Vlcg>
- Zic2 (zinc finger protein of the cerebellum 2): Zic2<tm1Jaru>/Zic2<+> PMID:22355535
- Zpld1: Zpld1<cwh>/Zpld1<cwh> PMID:31455802; Zpld1<sprl>/Zpld1<sprl> PMID:31455802; Zpld1<em1(IMPC)J>/Zpld1<em1(IMPC)J>
- Zswim6: Zswim6<tm1.2Itl>/Zswim6<tm1.2Itl> PMID:28433741
- Zwint: Zwint<em1(IMPC)J>/Zwint<+>
- Zzef1: Zzef1<tm2.1(KOMP)Vlcg>/Zzef1<tm2.1(KOMP)Vlcg>

Further genes annotated to more specific terms (237):
2310039L15Rik, a, Abcg1, Abhd6, Adcyap1r1, Adgrl4, Adipor2, Adora1, Agpat1, Agt, Akt3, Anks1b, Ap1s2, App, Arhgap8, Arhgef10, Arid3c, Atp6v1b2, Atrn, B3gnt7, Bcl11b, Bhv32, Btbd10, Btbd9, Cacna2d2,
Cars2, Caskin1, Cbl, Ccdc141, Ccdc148, Ccdc28b, Ccdc92, Cdh20, Cdk9, Cers6, Chrm1, Chrna2, Chrna4, Clrn2, Clstn2, Cmah, Cntnap2, Cplx2, Crebbp, Csmd1, Csnk2a2, Cttnbp2, Dcaf11, Ddc, Dennd6a,
Dhx37, Dlgap2, Dlgap4, Dnmbp, Drd4, Dtnbp1, Dzank1, Eif4ebp3, Eif4h, Elp4, En1, Erich3, Fabp7, Fam8a1, Fez1, Fgf14, Fosb, Frmd3, Frmd4b, Gabbr1, Gabbr2, Gabra5, Gad2, Garem2, Gde1,
Gena318, Ggt1, Gm614, Gm94, Gnal, Gng8, Gnl1, Gpc1, Gprasp2, Gria2, Gria4, Grin2b, Grk6, Grm2, gro27, gro46, gro47, Grpr, Gspt1, Gstm1, Hcrt, Hdac4, Hfe, hipr, Hrh2,
Htr1a, Htr2a, Htr6, hy1, Ifit2, Ifnar1, Il17ra, Il33, Il6, Ino80c, Iqsec2, Itprid2, Kansl1, Kcna6, Kctd1, Kctd13, Klf14, Klhdc7a, Klhl17, Kmt2d, Kptn, Krtcap2, L2hgdh, Ldlr, Lmo4,
Lpgat1, Lrrc7, Lrrk2, Lsamp, Ly6d, Maob, Mapk3, Mc2r, Mcam, Mchr1, Mcidas, Mepce, Mid1ip1, Mir34a, Mov10, Mplkip, Mpzl3, Mrpl3, Mto1, Nat8l, Ndfip2, Ndufs5, Nlgn2, Npc1, Nsf,
Nsmf, Ntsr1, Nup37, Oca2, Oprm1, Or51e1, Oxtr, Pak5, Pbsn, Pde11a, Pde4b, Per1, Phf8, Piezo2, Pkd2l2, Plcb4, Plxnc1, Pomc, Ppm1f, Ppp1r1b, Prpf40a, Prrt2, Rab11fip3, Rad23b, Rai1,
Rasgef1a, Rbfox3, Rgsc1770, Riok3, Rnf220, Rnpepl1, S100a6, Sap18, Scn2a, Sctr, Sh3kbp1, Sik2, Slc12a6, Slc13a5, Slc17a8, Slc1a1, Slc1a3, Slc25a12, Slc2a1, Slc9a6, Snap91, Sorcs2, Spag11a, Sptbn4, Src,
Srgap3, Srsf9, Ston2, Stx1a, Syp, Taar1, Tafa3, Tafa5, Tagln2, Tardbp, Tasor2, Tbr1, Tcf4, Thoc2, Tm7sf2, Tmco6, Tmem35a, tmgc12, tmgc8, Tnc, Tnik, Tom1l2, Tor1a, Tph2, Tsc1,
Tsc2, Ttll7, Tubg1, Ugt2a1, Vrk3, Wdr3, Wfs1, Ywhaz, Zdhhc7, Zfp521, Zfyve26, Zscan10
